MZF1 (myeloid zinc finger 1)
Homo sapiens, ChEA3 tissue library, brain

Content: genes co-expressed with the factor in samples of this tissue

Co-expressed genes (300):
LENG8, ACAP3, IDUA, ATN1, PKD1P1, DMPK, SNRNP70, ACADVL, PNPLA6, MAPK8IP3, SGSM2, GDI1, MAST1, TUBGCP6, NLGN2, CALCOCO1, RUSC2, PKD1, KIFC2, RP11-958N24.1, NRBP2, NUMA1, SLC22A17, PRRC2A, NISCH,
TMEM94, GGT7, HIP1R, MINK1, ADGRL1, APLP1, ANAPC2, MGRN1, ZSWIM8, DDX17, CLIP2, DPP7, TMEM259, LMTK3, RAI1, SCAF1, KLC2, MEGF8, RGS11, IGSF8, HDAC10, MLLT6, ARFGAP1, RUSF1, SPEG,
WASH5P, RP11-1212A22.1, NPIPA1, AP1G2, INTS1, PIP5K1C, EVI5L, MCF2L, SYNGAP1, ABCA3, ADGRB2, SLC9A3, BSG, TNK2, MIB2, ABTB1, PLXNB1, SUN2, CIC, HDAC5, TOM1L2, SREBF2, AC138969.4, GRIK5, BIN1,
PHLDB1, DCTN1, SRCIN1, CLIP3, PRR12, TAOK2, MAN2C1, HID1, TNPO2, TMEM59L, ARHGAP23, GRK2, CEP170B, DGKZ, FKBP8, CTIF, PLD3, KIF1A, BTBD2, BRSK1, MTSS2, ZER1, UBA1, NACAD, MAP3K10,
NOXA1, PLEKHG5, JPH4, SBF1, ADD1, KNDC1, APBB1, MROH1, PPP1R12C, ZMIZ2, TESK1, ABHD8, SHISA7, ARHGEF4, SUGP2, PLCH2, PDIA2, AGAP3, HERC2P2, PDZD4, ABCA2, POLR2A, PICK1, GIT1, WBP2,
PHF1, PITPNM1, ARHGAP33, ASIC3, DNAJB2, ARHGEF17, GNAO1, MAPK8IP1, APC2, PPFIA3, MAN2A2, MAPKBP1, CAMSAP3, NCOR2, ATG2A, TRIM3, GPR162, SH3GLB2, BEGAIN, NRXN2, SIN3B, PACS2, WNK2, FAM131B, MAP4,
PRR36, KMT2D, DTX3, CCDC78, NPEPL1, OGFR, NPDC1, SEPTIN5, CLSTN1, PRRT2, PPP2R5B, MT-ND5, NEURL4, TSPOAP1, USP20, CACNA1I, GIGYF1, GRINA, CNTNAP1, UNC5A, SYMPK, CHERP, MAP1LC3A, PKD1P6, IQSEC1,
CLSTN3, ENO2, CC2D1A, CUL9, AJM1, ROGDI, AP2M1, RAP1GAP, TMEM132A, VWA5B2, RP11-5A19.5, EVL, RAPGEFL1, ARHGEF2, CROCC, ZSCAN18, CELSR3, LTBP3, MAPT, SPTBN4, MAPRE3, GAK, LMTK1, DAB2IP, MT-ND2,
PCSK1N, MTCL2, PRKCSH, PLEC, SCRT1, SHANK1, ATP13A2, RHBDL1, ITM2C, SYT7, EXOC7, CTSF, TTBK1, SPTBN2, ADGRB1, GNB1, DNM1, ZBTB4, TMEM151A, TUBB4A, NYAP1, MT-ND4, CACNG7, RAB3A, STXBP1,
DLG4, ATP6AP1, NFIX, TPCN1, MADD, PTGDS, OGDHL, B4GALNT4, MAPK8IP2, SCAMP5, PSAP, TBC1D9B, GRIN1, LRP1, MLF2, SLC8A2, B3GAT1, ZC3H7B, ADAMTS10, CELSR2, PLXNB3, ADAM11, YPEL3, MYO15B, JPH3,
CKMT1B, IRF2BP1, RP5-1187M17.10, NFASC, MT-ATP6, OBSCN, SFXN3, ACTR1B, LRRC4B, CACNB1, AKAP8L, MICAL3, SYNGR1, GABBR1, PNPLA7, MATCAP1, INF2, IQSEC3, TLE5, TNXB, GPSM1, MT-ND4L, KCNC3, MPRIP, BOK,
TMEM175, ABCC8, RIPOR1, GALNT9, PITPNM2, KCNT1, PPFIA4, HR, CAMTA2, ATP6V0E2, SHISA4, EEF1A2, NAPA, ATP1A3, ABR, PALM, ATP1B2, PLEKHM2, VPS9D1, DMTN, MAZ, ACO2, ATP6V0A1, FBXO44, PLPPR2
